# single-strand selective uracil DNA N-glycosylase activity

Organism: Danio rerio
Source: Gene Ontology annotations
Aspect: molecular function
Evidence codes: IBA biological aspect of ancestor; IEA electronic annotation

Catalysis of the cleavage of the N-C1' glycosidic bond between the damaged DNA base and the deoxyribose sugar, releasing a free base and leaving an apyrimidinic (AP) site. Enzymes with this activity recognize and remove uracil bases present in single-stranded DNA.

Genes annotated directly (1):
- smug1 (single-strand-selective monofunctional uracil-DNA glycosylase 1): enables, IEA; IBA

Identifier: GO:0017065
Synonyms: single-strand selective monofunctional uracil-DNA glycosylase activity
Parent terms: is a uracil DNA N-glycosylase activity
